Transcription factor: MYT1L (myelin transcription factor 1 like)
Species: Homo sapiens
Database: ChEA3 tissue library, other lower GI
Content: genes co-expressed with the factor in samples of this tissue

Co-expressed genes (300):
ZNF556, ELOCP33, RPS6P20, RP4-569D19.5, METTL2B, DHFR2, RP11-570L14.1, DRAXIN, GP6, STAG3L3, ORC6, MTND4LP30, C5AR2, P2RX5-TAX1BP3, CDK11A, CTB-167G5.6, PRXL2C, LHFPL4, CTBP2P8, GP5, ZNF283, SLAMF6, AC025335.1, RP11-346I3.2, SLC35E3,
LAIR1, GMEB1, AP1M1, KRT8P15, MPRIPP1, RP11-190A12.7, PLEKHG7, BTBD7P1, RP11-383F6.1, PDE6B, TUBGCP2, BNIP3P28, RP11-235E17.2, ATAD3C, RBFOX3, CHRNB4, FBXW10, RPL5P34, SUN3, GDPGP1, AP006285.1, AP006285.2, NIFKP4, ARGFXP1, UPF2,
HES2, CCR4, ACTL7B, LRRC2, EIF4A2P3, NOS2P3, RNASE10, PRSS29P, PYDC1, TRIM41, CTC-518B2.8, RP11-192H23.4, RP11-350D23.4, CYCSP5, RP11-471G13.2, CTD-2313J17.3, MRPS15P1, SNRPGP2, CROCCP1, EIF1P7, KLHL30, PSPN, AC069542.1, OPA3, C17orf75,
RP11-346J10.3, LTBR, RPL5P17, DYDC1, RP5-837O21.2, DHX9P1, VENTXP4, RP11-458F8.3, BNIPL, RP11-804M7.1, GEMIN6, TMEM266, DUSP28, KBTBD12, CEP104, ZNF774, GRM6, CBFA2T2, ABCB5, CCNB3P1, RNF113B, ZC3H12D, ANKRD30BP2, ZNF620, RP11-43P5.1,
SNX29P2, TRAPPC2, SCAND2P, ERICH1, CATSPERG, YTHDF2P1, FGF22, ATXN2, AC002985.3, SYTL1, CTC-454I21.3, C15orf40, RP11-358L22.2, FOSL1P1, GGT3P, FRMPD1, DYNC1I2, RTBDN, MEMO1, CCNG1P1, MMACHC, CDHR4, YIPF4, LINC02210, SKA1,
TRUB2, CD28, LL0XNC01-221F2.2, SLC36A2, PEX26, CFAP97D1, ACKR1, GNAQP1, FLACC1, CD200, SPATA31A7, RASEF, VASH2, AC110926.4, FRG1FP, TANGO2, MTO1, ZNF554, AC074019.2, PHACTR4, CHST12, RPS11P6, METTL21A, ZNF500, ZNF793,
SPRYD4, UIMC1, ANKLE2, RP11-624J6.2, AC005262.4, ODAPH, NPAP1P3, RP11-578F21.2, MAP4K2, CYP3A43, ADM5, CCL5, CACNG8, FUT1, MTND1P9, DDX51, AC111200.2, INSYN1, WHAMM, CHRNA10, SUMO3, DNAAF1, ART3, RSPH3, RPL12P35,
TMEM105, ODAD1, ZNF169, AAK1, ZIM3, SYCE2, RNPC3, ZBTB8B, STMND1, FTLP14, TMEM213, TNR, MGC2752, RBM22P2, AC019109.1, FBXO27, CXorf38, RP11-429P3.2, XPNPEP3, FOXRED1, FEM1A, OPRD1, LYPD5, C3orf62, PNPT1,
CTB-159G17.3, NANOGNB, GOSR1, BRSK2, BCAM, SCN3B, GCC1, CAPN12, PANO1, METAP2, TRAPPC5, PABIR3, NSRP1, ZNF567, ZNF382, CICP27, NAPSA, RPL39P5, VPS26AP1, CABP4, MTCO2P22, ATP6V0D2, POLN, TBX6, BAIAP3,
KIN, CWC25, RPL32P3, C2CD3, PIDD1, PGBD4, ERC2, PCDHGB8P, YTHDC1, RPL10P14, FRMD1, RYR3, NRDE2, TNFRSF17, HFE, ZNF8, KCNJ14, POU5F1, RCC2P6, MAP1LC3C, ZFP42, NMNAT1, SCIMP, HINT3, ST18,
AHI1, GFOD2, EPHX4, YPEL1, SGO2, KRT8P28, NUCLEOLINP1, IHO1, KCNK6, SMAGP, TMPRSS3, LARP1B, ZNF383, DOCK8-AS1, HMGB1P5, RPS20P22, CNR2, NEUROD2, CCDC54, PUS1, COLGALT2, ZBTB8A, CERS5, CTAGE9, BRICD5,
IFT54, ORAI2, ID1, USHBP1, ATP1A4, CTD-2319I12.10, SMYD4, ZNF724, AP2A2, GSTA9P, RP11-14I17.1, PAX2, FHAD1, SPRED3, TEN1-CDK3, TRIM16L, RP11-567M21.3, OPRPN, RP1-69B13.2, RP11-302F12.4, PCNAP3, SEPTIN12, CYP1A2, CEP170P1, CROCCP2
